GO0006754 atp biosynthetic process
Homo sapiens, miEAA, miRWalk GO mature

microRNAs (76):
hsa-miR-122-5p hsa-miR-484 hsa-miR-15b-5p hsa-miR-373-3p hsa-miR-148b-3p hsa-let-7b-5p hsa-miR-27b-3p hsa-let-7f-5p hsa-miR-744-5p hsa-miR-340-5p hsa-miR-615-3p hsa-miR-182-5p hsa-miR-24-3p hsa-miR-320a-3p hsa-miR-197-3p hsa-miR-25-3p hsa-miR-1226-3p hsa-miR-132-3p hsa-miR-324-3p hsa-miR-17-5p hsa-miR-423-5p hsa-miR-18a-3p hsa-miR-222-3p hsa-miR-18a-5p hsa-miR-151a-5p
hsa-miR-335-5p hsa-miR-26b-5p hsa-miR-92a-3p hsa-miR-142-3p hsa-miR-21-5p hsa-miR-652-3p hsa-miR-671-5p hsa-miR-10a-5p hsa-miR-23a-3p hsa-miR-196a-5p hsa-miR-339-3p hsa-miR-633 hsa-miR-98-5p hsa-miR-101-3p hsa-miR-93-5p hsa-miR-192-5p hsa-let-7c-5p hsa-miR-31-5p hsa-miR-877-3p hsa-miR-221-3p hsa-miR-125b-5p hsa-miR-186-5p hsa-miR-16-5p hsa-miR-196b-5p hsa-miR-23b-3p
hsa-miR-30e-5p hsa-miR-9-5p hsa-miR-26a-5p hsa-miR-324-5p hsa-miR-616-5p hsa-miR-10b-5p hsa-miR-100-5p hsa-miR-99a-5p hsa-miR-877-5p hsa-miR-92b-3p hsa-miR-30b-5p hsa-miR-193b-3p hsa-miR-30d-5p hsa-miR-331-3p hsa-miR-1229-3p hsa-miR-30a-5p hsa-miR-320b hsa-miR-204-5p hsa-miR-1-3p hsa-miR-27a-3p hsa-miR-149-5p hsa-miR-1260b hsa-miR-1301-3p hsa-let-7a-5p hsa-miR-629-3p
hsa-miR-93-3p
